Thin skin
Homo sapiens, DisGeNET, all sources

UMLS: C0423757
Class: Finding

Score 0.1 to 0.3 (77):
ABL1, ARF1, C1R, CHUK, COL1A1, COL1A2, COL3A1, COL5A1, COL5A2, COL7A1, CPOX, DDB2, EDA, ERCC2, ERCC3, ERCC4, ERCC5, FLNA, GNAS, KRT2, LIFR, LMNA, MAP1B, NFIX, ORC1,
PDGFRB, PEPD, PIK3R1, PLOD1, PPARG, PPOX, PPP1CB, PRKACA, PRKAR1A, PRKD1, PROC, PROS1, PYCR1, ALDH18A1, TGFBR1, TGFBR2, TNXB, TRAF6, UROD, XPA, XPC, PDE8B, TP63, AIP, USP8,
ADAMTS2, NCOR1, PTDSS1, ZMPSTE24, ARFGEF2, EDAR, POLR3A, B4GALT7, SATB2, NEDD4L, PDE11A, SOX18, ERMARD, SMARCAD1, CDH23, PORCN, GNPTAB, ARMC5, CTC1, SLC2A10, UBE3B, SLC39A13, GORAB, TWIST2, KDF1,
EDARADD, TMTC3
